dihydrolipoyl dehydrogenase (NADH) activity
Escherichia coli K-12, Gene Ontology annotations

Catalysis of the reaction: N(6)-[(R)-dihydrolipoyl]-L-lysyl-[protein] + NAD+ = N(6)-[(R)-lipoyl]-L-lysyl-[protein] + NADH + H+.

Identifier: GO:0004148
Parent terms: is a oxidoreductase activity, acting on a sulfur group of donors, NAD(P) as acceptor
Aspect: molecular function
Evidence codes: IBA biological aspect of ancestor; IDA direct assay; IEA electronic annotation; NAS non-traceable author statement

Genes annotated directly (2):
- lpd (lipoamide dehydrogenase): enables, IDA PMID:12651118; IDA PMID:3066354; IEA; IBA
- sthA (soluble pyridine nucleotide transhydrogenase): enables, IBA

Complexes and other annotated entities (3):
- 2-oxoglutarate dehydrogenase complex: enables, IDA PMID:17367808
- Glycine cleavage system complex: enables, NAS PMID:2211531
- Pyruvate dehydrogenase complex: enables, NAS PMID:30243387
